Croup
Homo sapiens, DisGeNET, all sources

UMLS: C0010380
Class: Disease or Syndrome

Score below 0.1, mostly text-mined (7):
- THBS1 (thrombospondin 1)
- CD14 (CD14 molecule)
- FLNB (filamin B)
- CXCL8 (C-X-C motif chemokine ligand 8)
- USO1 (USO1 vesicle transport factor)
- NXF1 (nuclear RNA export factor 1)
- SEC14L2 (SEC14 like lipid binding 2)
